# TERF1 (telomeric repeat binding factor 1)

Organism: Homo sapiens
Source: TFLink, small- and large-scale evidence

Targets (2978):
RNF11, LYPLAL1, RPS12, ZNF205, DBN1, RANBP3, PIK3C2A, SRFBP1, UBLCP1, KCNA6, IGLV3-25, SLC29A1, RMI1, ASB16, ZNF175, SERTAD1, ZMYND8, C8orf44, PANO1, RPS3, EXOSC5, SNRPF, SLC17A8, TMEM107, PREPL,
RPL14, SGSM2, CAMKMT, TMEM33, PEA15, TMEM67, ZCRB1, SH3BP5L, HSBP1L1, CALCOCO1, NOP56, GIGYF1, TM2D1, EME1, SLC25A12, CDC40, BCDIN3D, BROX, HIKESHI, CCER1, GPLD1, TYW5, AP4M1, BRF2, BANK1,
TASP1, CRLS1, HERC1, MRPL51, COMMD2, ITPKB, CD80, PAN2, SUB1, SCAI, FBXW9, CCAR1, NEDD9, ZNF324B, NDUFA12, TRIP4, KMT2A, PDZK1, BUB1B, UNC13D, ERCC8, ZSWIM1, PRRC2B, CCDC138, SGSM3,
NKRF, RGS1, SYNPR, UQCRB, LRRC43, WDR12, LXN, OR2L13, SBNO1, TAF6L, TJP3, LYAR, TRAJ25, PANK3, BDH2, TRAFD1, SPESP1, TMEM126B, ZNF230, PUS7, ABCF2, NDE1, ZC2HC1C, HNRNPK, DPH6,
EMC1, DPY30, ZNF107, NDUFAF5, SP110, SNPH, DDX41, DRG1, NDUFAB1, PRORP, ST3GAL1, CRYL1, CSNK1G1, RASSF6, TMTC2, FBXL13, CENPU, CBX6, AAMP, ADRM1, SLC35B2, VMP1, MOS, LRIG2, LRRC45,
SPAST, GRAP2, KHSRP, SLAMF8, MTCH2, DDX39A, JMJD1C, TFAM, FAM53C, SLC25A36, CNBD2, KIF1B, CSTF2T, MRTO4, RPL27, TP53RK, DOCK2, PLCH2, ZBTB49, IKZF2, PCMTD1, ZNF142, IQCB1, ZBTB4, CENPH,
CTSS, CRKL, DUSP11, CCDC15, RBM47, COPG2, TBC1D23, MAFF, ZNF724, ZNF226, MTG2, FIBCD1, RAPSN, CCDC6, LRP1, NEDD4L, PGM2, METTL13, EGR4, PIK3R1, STK32C, CIRSR, SPEF1, POMGNT1, SHPK,
PIERCE2, ATP6V1E1, TBC1D22B, ANKRD49, TNNI3K, PNRC2, RCAN2, UBL7, MECR, TPD52L2, RPL11, PTK2B, GNB1L, TNIK, ADAM28, EAF2, KCNG3, IFT46, UBR2, HLA-DRB1, EPDR1, CPED1, ZNF776, BPHL, URGCP,
IKZF5, ARSK, NOTCH4, TIMM10, PPP1R15A, SMG6, LIAT1, CCPG1, ZNF461, ZPBP2, CLP1, ULK4, SRSF11, GORAB, NABP2, ARPC1A, SSR2, ZNF772, SCAF4, PM20D2, EMC9, HBP1, SLC39A10, CFDP1, IGLL1,
TOR3A, PLCXD2, ENPP3, LRRIQ3, IGHV3-16, CFAP52, DYNC2LI1, ZNF501, FAM227B, AGAP2, ALCAM, PAFAH1B2, ARAP1, IFI16, ADAM8, PPP1R12B, ATP6V1G1, PTGES3, CYP4F11, AHI1, DLEC1, CLEC17A, CD68, STRADA, PYCR2,
C2CD2, ANGPTL4, GABPB2, ELFN2, GZMH, PRMT9, TOMM7, EML2, SETDB1, SEC22A, NUP98, FKBP1A, REV3L, MTARC1, EMP1, MBIP, CLN3, RNF13, APOBEC3D, TMEM14A, SRRT, ENDOG, CLDND1, GID4, PEX7,
CCNA2, RIMS4, RPL7L1, HESX1, ESF1, PHAF1, STRN3, SH2D3C, PSMC1, OSBP, RFC2, ZSCAN25, HAX1, COQ4, ARL6IP5, MOK, BTAF1, EEF1AKMT1, BUD13, GNAI3, PFDN1, KRABD2, ZNF778, CDT1, PLS1,
SULT6B1, ZFYVE16, COXFA4, HECTD1, ARIH2, YIPF7, LPCAT4, KLHL27, KANTR, GHDC, APOL6, TSLIG3A, SERPINI1, IVNS1ABP, SGTB, VPS50, OXA1L, WDR3, KPNB1, ZNF586, MYO3B, IDH3B, ZNF442, MNDA, NDUFAF1,
FBH1, DENR, ELOF1, RPUSD2, TAF12, ST8SIA4, MSL1, SRSF7, CCL22, TSPYL4, FNDC3B, WDTC1, SNRPC, RAP2B, ARRDC3, VRTN, IFI6, DROSHA, EMG1, POLH, SUPV3L1, RAB30, DPH3, AOPEP, CREB1,
COQ5, ZSCAN30, POMT2, NLRP4, GOLPH3, SFTA3, MAN2C1, GYS1, SUFU, UGP2, PRICKLE1, ZNF580, SF1, GRB2, EREG, RP1L1, KIF9, RFC1, NDUFB1, MTOR, TATDN3, SIGLEC6, IL10, HERC6, GIMAP1,
GOPC, GATM, PNPT1, TEX10, SNRPD3, C3orf38, ST6GAL1, CCDC102B, CRBN, PBDC1, COX6A1, MED30, LMO2, PLAAT2, GOLT1B, DPF2, SCAMP1, IQGAP2, NMRK1, IPO7, HK1, MYO18B, TACO1, CRACD, SERPINA1,
NFKBIE, ZNF709, PDCD1LG2, APOBEC3H, MS4A7, MRPS11, CNR2, EIF4A3, EIF4A1, GLO1, ATP2A3, RPAP2, ADGRF3, RFX5, MINDY1, MARK2, PFN1, TMED5, RBPJ, TIMM8B, HAUS5, CSNK1A1, PALB2, GTF3C6, NKAP,
MRPL47, SGK3, RBM48, RCSD1, ZFHX2, R3HDM1, LRSAM1, IFI35, EXOSC6, SUPT7L, LUC7L3, UBE2W, MYC, NIPAL1, ZNF410, ZNF236, C1orf232, SYNDIG1, SOST, AHCYL2, CD70, MIGA1, FANCI, NSL1, TRGV11,
H2BC9, TBATA, MRPL30, SFPQ, TEC, BIRC2, MYL12A, THEM4, C2orf81, CFAP36, MRPL40, HLA-DPB1, HDHD2, TMEM79, CCDC86, SRM, DENND4C, FAR1, SUOX, MAP3K9, PTRH2, DHX8, CNOT10, TRIM32, PLEKHA6,
PMPCA, PSMC6, POLDIP3, MAPKAPK5, ERAL1, ITGB8, POMP, RRAS, MTIF3, ADGRB1, MMADHC, PDE5A, HBM, FCRL4, MRPL20, FAM227A, PIGZ, NUDT17, SLC17A7, ZNF736, FCF1, SMG5, CXCL10, C14orf132, RNASEH2A,
DYNLRB1, KLHL2, FIS1, TIRAP, KATNAL2, ACYP2, ATP6V1B2, FBXO46, ZNF354B, KAT7, SUCLA2, CYCS, CCDC61, CFAP298-TCP10L, ATG5, CAPN10, SNX1, LETM2, ZBTB42, RFXAP, BCKDHB, TNFSF10, CBLN3, EIF1AD, LDAF1,
LYPD8, NUFIP1, YARS2, ITCH, PTPN22, INVS, NUP37, SNAPC4, EXOSC1, VAMP2, XRCC4, RANBP2, RAD23A, DGUOK, ENO4, ZNF620, NSD1, WDR19, GXYLT1, SNAPC5, METTL27, OTUD3, RARS1, HACE1, CDKL4,
ZNF527, APOBEC3B, TEX261, LDHC, WBP11, ZNF266, FBLN7, TSPOAP1, IGLV7-46, COPG1, POLR2E, FUNDC1, GDF1, FOXN3, SLIT3, HCLS1, PEAK1, CCDC191, MMUT, ZNF548, BTN3A2, PA2G4, TUFM, ULK3, SERPINB13,
IFT122, BLTP3A, PKN2, HIPK1, F11, DCTPP1, RAN, RECQL, CDIN1, SLC60A2, CAMLG, AASDH, TMEM59, IGLV3-9, LRTM2, ID1, SEC22B, FBXO16, STK3, CD244, SEPTIN2, MBNL1, HINFP, CAMP, HGFAC,
RIDA, TCP11L2, EIF2B2, HELZ, SEL1L2, MAZ, NUDCD1, HLA-A, RSBN1, KBTBD4, MORC3, HSPA5, FRMD5, CEBPZ, GLT8D1, SBSPON, PPRC1, SLC35F5, BHLHE40, POLK, SLC24A1, ELK3, INS, VAMP4, RAB5IF,
PSME3, ANKRD26, CKLF, ACBD5, KLHL20, SLC25A26, COX8A, ARHGAP24, MORN5, LTB4R, DHPS, KLHDC9, STK16, GANC, ZCCHC8, DNAJB4, ZNF530, L3MBTL2, METTL15, NOL9, ABHD1, ZNF564, KLHL10, THOP1, TM9SF1,
MYLK2, PNO1, HNRNPR, TRMT61B, TRIB3, MINPP1, PPM1G, LRCH1, SCIN, METTL3, LDHA, CD63, NUP62, FAM3C, RC3H2, CDADC1, RBBP4, NR2C1, RPL26, ZNFX1, P4HA1, USO1, TIFA, RABGGTB, PPFIBP2,
GNAI2, STARD3NL, IDO2, GINS4, ARF6, SLC35E4, H2AC11, CRELD1, SMIM26, LIN7A, C11orf65, CYB5B, STAT3, NFKBIZ, MRPS30, GHR, MSMB, MMACHC, RPAIN, CYB5A, TMED10, RAB2B, IFT27, MZT1, NUB1,
SUPT5H, FXR2, RCC2, ZNF337, CCDC163, COX15, CD28, FAM216A, CDK14, PDLIM4, SP4, DBF4B, VMA22, SMARCC2, H2BC11, SLC35G2, PPIL6, ACADSB, EXOSC2, TESK1, MAP3K3, STAG1, NOC3L, UPF3B, NDUFB8,
IL21R, SAP130, F11R, RPS13, PGAP2, C1QTNF2, POU6F1, SART1, LINC02898, FBXO33, AOAH, SELPLG, FBLN5, WDR17, ERICH2, SEPTIN7, ESRRA, ZBTB47, TMEM258, VPREB3, CNPY2, RELA, MPC2, PLEKHG5, PDSS2,
ME2, DHTKD1, GNPNAT1, VTI1B, LAMP1, RFX2, ZNF17, COQ9, POLR3F, GAN, PIP4K2C, TRAJ41, POU2F1, NDUFB7, PLK3, PJVK, SERINC4, RAB4B, AKAP10, MARCHF7, KCNQ5, FBXW11, TMEM183A, LIPA, PEX39,
DOCK10, PITPNM3, IL27RA, FAS, FAM220A, CYP2R1, SCAPER, ZDHHC16, RGS9, MTSS1, TENT2, TOMM34, EPB41L1, GTF3C1, SRD5A1, KHDC4, FAM47E, HAS2, DNAH3, NDUFA7, G0S2, KCTD5, NUP54, RIN1, SMIM30,
LDLR, LSM8, LARS1, COX17, TBX6, DZANK1, MOB1A, C4orf46, CDC73, ADAD1, MAML1, PCSK1, RSL24D1, C2CD3, ZBTB41, ZNF345, FSAF1, FZD1, GALNT10, CDC25C, AFG2B, RPUSD4, GPR135, FCGRT, IDH1,
NEURL4, AARSD1, DDOST, GDAP2, DHRS13, ABCG1, BNC1, LYRM7, MRFAP1L1, HSCB, CFAP418, ZNF253, PDCD7, RNF8, PNKD, SCP2, TSEN15, UBA6, RHOQ, AHNAK, NAA30, ANP32A, ELK4, ENDOU, TM4SF19,
CNPY4, PIK3C3, COX6B1, NFKB1, NEDD8-MDP1, TTC33, HNRNPA2B1, TULP1, TSNAX-DISC1, ITPR1, SMYD4, SAMD8, SNRPD1, TIA1, WDR90, NADK, TAS1R1, DNASE1L3, TRAJ10, NFE2, PRR13, RCC1, ZNF599, TRIM46, MRPS17,
PUS7L, MRPL10, EVI2B, TSNAX, H3C1, CYTH2, PARVG, BTN2A2, NVL, PPP1R8, NFKBIB, HSP90AB1, PPOX, EXD3, CEP83, PLXNA1, TSPAN1, ZNF563, PIKFYVE, CERS3, PSTK, MYH9, THADA, PFAS, GTSF1L,
GAK, USP54, TTC31, POLR2B, RSAD2, GAS2, EXO5, SEC61B, CD19, ITGA1, ARF4, NIPSNAP3A, FARSB, FAM174B, FAM161A, DCAF15, RSL1D1, BST2, LIME1, TMEM102, RTL10, CALCOCO2, RAB28, GABRA6, DDA1,
PRR7, NEURL2, SGTA, MGST3, ZNRD2, TRIM34, ZBTB32, CCDC198, TARBP1, RGS17, PTPN6, NOL6, SLC7A6OS, INO80B, CANX, PIK3R2, NDUFV1, ITPRIPL1, NEK9, ZBED11, NFYC, CHCHD2, COLGALT1, TOM1L2, PSMD7,
IL15, NEK1, PRKACB, ZNF782, RANBP10, CTC1, NCOA2, DST, FBXO15, TMX1, ABCD4, KLHL6, SDHAF4, ZNF552, CCNB2, N4BP2, ZC3H13, CIAPIN1, GARS1, BBS10, MYO1G, ARMC1, ADGRG5, LEO1, UBAP1,
SCAMP4, PSMD3, ALG14, GORASP1, POLRMT, NKAPD1, NPHP1, WDR83OS, IKBKB, APEX1, DENND4A, ATP2B4, UIMC1, RPL10A, MDH1B, PTK2, PTPN23, ARL5C, PRDM10, CLINT1, C5orf63, WWOX, BLNK, ALKBH3, UBALD1,
KIAA0319, ACY3, NBL1, PMEL, ACOX3, POLR2K, PIGF, NPM2, CKS2, FGF18, ALKBH2, HSPA4, RUVBL2, SRRM5, ACER2, XPA, IGLV11-55, SLC6A12, IARS1, RIPOR2, LTN1, NCKIPSD, PRF1, GPX4, GNLY,
CENPW, NDC80, YAE1, TSNAXIP1, AURKA, NOL11, NME1, SORT1, S100A12, LSM4, TRMT10C, TADA1, RBM27, GOLPH3L, STT3B, KATNIP, ANKS1B, DAPP1, PROKR1, AGTPBP1, PPIH, KCTD10, UST, INSRR, PAF1,
TRAPPC13, PPP1R3E, FLOT2, SLC23A3, PIBF1, PHC3, ARMC6, THAP9, ACTN3, CIMAP2, CCDC83, SAA1, TRAPPC12, GJC1, NEURL3, AASS, ZKSCAN2, TMC8, ATG2A, CIAO2A, SMAD3, FBXL9P, IRF4, TNFRSF10B, MRPS16,
MAGOH, DDX59, ITGAL, ORAI2, IFNA2, DGAT2L6, SATL1, MEGF8, PDCD6, CLEC4A, SRP19, EPS8, C5AR1, PDP2, CRADD, CDC6, PIGT, EDEM2, SMC2, TMEM140, ALG8, EFNB1, OPA1, SOX12, ZNF366,
CD22, ZDHHC8, RABGAP1L, SYTL1, CLCC1, INSR, RABGGTA, CFAP184, RFX3, MTHFS, DTWD1, OR6J1, DCPH1, BNIP3L, COX11, WDR87, P2RY12, TNFSF13, PPM1M, WDR5B, THNSL1, SGO1, CD55, CATSPERG, TOMM5,
PAK6, PAPOLG, PSMB4, PSMB10, MDH2, UBE2B, MARCHF5, SRGAP3, SDR42E1, COPB1, GOT2, PHB1, TRAV34, FN1, CERS1, C1orf174, GUSB, ZNF408, MRPL22, KICS2, ZNF44, MBD5, PLEKHA2, PTEN, ABHD17B,
SCRN3, MCPH1, ZNF213, CLEC2D, ZGRF1, CISD1, TMX4, SCIMP, CNST, BEND6, FNBP1, GDPD1, USP2, ALG2, GPATCH4, RASGRP3, KHDRBS1, PCDHGC3, NME2, UQCRQ, LRIT3, COMMD1, BKGD, ERVK3-1, MSANTD3,
CDK5RAP1, TNFRSF21, CD27, KDM2B, GALK1, FRAS1, RRAGA, C22orf46P, TMCO4, SMG7, ETFDH, KLHL5, C16orf54, CAPRIN1, OTUD5, LCK, RNF115, CFAP61, OR6N2, PNOC, CPA1, SCML4, IPPK, MTERF3, STIM1,
PALS2, NDUFB6, CTBS, PPHLN1, FAM24B, C1orf74, MORN2, FAM32A, RPS19, CHMP5, MKNK1, SLC4A5, CDCA3, RTCA, DHX29, UBE2D4, NCKAP1L, C3AR1, SCGB2B2, RETSAT, TMEFF1, SYNJ1, ATP8B4, NPR1, VWC2,
EMSY, CSTF1, EXD2, LRRC3C, ERCC6L2, DDX49, MACC1, UTP14A, LCP1, H2AC7, KCNT2, HSPE1, CPO, FZR1, TBCE, SH3GLB1, ZNF346, ATP6V0A1, AP4E1, SLC31A1, WDR7, RIPOR1, REEP5, UBTD1, ARHGAP18,
NME5, EEF2, LAMTOR2, TNIP3, GSR, ATP13A2, ZBTB35, MSANTD4, EEF1AKMT4-ECE2, GGACT, MCRS1, RIPK3, SERINC1, FAM117A, FBXO5, NUP205, CUEDC1, GPIHBP1, C5orf22, FTCDNL1, MINDY2, ZNHIT6, DCP1A, TRIM38, DAD1,
IPMK, MIGA2, MAN2A1, KLHDC3, ZNF160, TRAJ26, RPS6, HEY2, KRT78, TMEM106C, URM1, GVQW3, ZCCHC9, BCL2L13, VPS9D1, NDNF, RPL29, FAT4, VPS13D, NFKBIA, KCNJ10, EMP3, TRUB2, PNRC1, TRAJ12,
ZNF20, FOXO3, TMX3, IGLJ5, GRK4, GPR15LG, DDX10, DCTN3, ZSCAN12, CTNNBL1, TPP1, ARHGAP21, FBXL19, LRP10, FHIT, GALK2, FBXL17, CDC5L, CST9, EXD1, MKKS, MARF1, CCDC174, KLHL22, VAMP8,
EIF4ENIF1, TIPRL, SZRD1, MLEC, FOXA3, MNAT1, SNX18, THOC1, DRC12, MTHFD2, RND2, EPC1, UTP25, RBM18, UTP3, CHCT1, CSTPP1, ZNF554, HDGFL2, NT5DC3, CKLF-CMTM1, SIPA1L1, TOR2A, STRAP, TIPIN,
NAA15, OGT, ASH1L, PDE7A, ITSN2, RANGAP1, SPAG16, KATNB1, ATXN2, FMC1, RAB11FIP5, ST20, TRAK1, C2orf92, SPATA1, GASK1A, PPP2R5C, FYRD1, COMMD9, ARHGAP42, C19orf47, GNB2, PRMT7, CYB5R5, KCNN4,
GEMIN6, TLE6, EMC2, TUB, RAB18, TUBG1, EIF5A, UQCC1, HUS1, PCIF1, ASCC1, ITK, GIPR, SDR39U1, SLC3A2, HAVCR2, C19orf33, EPRS1, NDUFS2, MED28, KPNA1, PLGRKT, C18orf54, AHCY, BACH1,
ADORA3, MTRES1, USP28, JDP2, NAA38, NSUN2, KIF11, USB1, ANKRA2, THG1L, TTLL11, IPCEF1, TMEM242, C15orf61, FBF1, TRMT6, THYN1, PIGK, LMAN2L, HARS2, ASDURF, TPGS2, RBM45, PROSER3, PABIR1,
SMAD1, CCNB1, OSGEP, SLC25A11, ZDHHC11, HSPBP1, AP1AR, FABP4, LNX1, CCDC87, PARP15, PPY, TRAJ42, CEP104, MRPS25, ARHGAP1, DCAF16, SPAG7, SAFB, SEC13, ATP10D, P4HA2, CUEDC2, DUSP2, MOB3C,
ZFYVE9, SELENBP1, COG6, FCER2, CDK1, TMEM65, TMEM244, SPTLC1, ACY1, INTS4, TMEM186, ESYT2, NIT1, CRK, DIAPH3, ZBTB7B, CFAP57, PACSIN2, RPL17, ASNSD1, SPNS3, P3H1, PPP1R12C, TMEM115, TIMM9,
VIRMA, TPGS1, YARS1, GMEB2, GLYR1, MRTFA, MAPK10, MT1M, SAMD15, WEE1, AKAP11, KLHL23, CA14, CCNT1, ASH2L, REXO5, TFRC, RAB33B, CDC25A, GLB1, ZNF549, CENPQ, PGAM5, POGLUT2, CASP8,
PPIL3, SKIC8, DNAJB11, GTF2H3, ACOT8, DUSP16, ZNF169, IGFLR1, ZNF585B, SLC33A1, SLC25A29, COP1, PLEKHG2, ZNF543, PPP1R13B, IL2, SLC30A10, DRC3, RPS16, ELF1, SAP30L, CCDC88B, ZNF304, APBA3, TXLNB,
GTF2A2, APC, SPTBN5, TLE4, PHIP, HBZ, B3GNT7, CDC26, ANK2, OXNAD1, CCDC25, RPA2, IFNG, CCT8, WDHD1, MRE11, ENY2, KIAA0753, CAMK2D, SERGEF, CDK7, RFC3, HNRNPA1, NASP, AIPL1,
PCNX4, OGFOD1, HACD3, ABHD4, H2BC15, CEP78, STPG2, HMGCS1, PTH2R, MON2, DNAAF10, ZNF221, RRBP1, GTPBP2, LZTFL1, DDX21, MMP9, PHLDB2, MED18, THBS4, MRPL15, CFAP100, TFB2M, STPG1, DRC9,
BRMS1, RPL17-C18orf32, ABCB8, TNFSF11, AQR, RHEB, CD74, ELOC, RGL1, IL17RD, ZKSCAN1, ATG7, ACTR10, HLTF, RIC1, NRIP3, RTCB, CCDC43, FEM1A, DUSP12, DBP, GOLGA2, BRCA1, ZNF625, PHOSPHO2,
PLA2G12A, SNX5, MCM10, PSMB5, PRDM1, PDF, CLEC11A, ZNF624, SFT2D3, SHBG, EXOC1, CBX1, CD72, MPI, SCFD2, TNKS2, KIF22, KIAA0825, C20orf96, FANCD2, OCIAD2, LCN15, GPR174, ALDH9A1, TRAM1,
NFE2L1, TIPE1, CROT, DZIP3, DNAJC19, OSR2, WDR54, RNF6, IRS1, TIMM13, DEDD, APBB1IP, TBCC, SLFN11, INO80B-WBP1, PRDX5, WASHC3, DLL3, GPR88, ZNF785, GLIS3, GPR84, ATP4A, MRPS18C, CLCN2,
AVEN, LUC7L2, TMEM116, CMC1, PIGB, UBQLN1, WRNIP1, IFT52, CHD8, ZNF541, POM121L2, RPS15, SMIM8, HNRNPL, EID1, MRPS31, PKMYT1, CLEC6A, PPAN, RRAGC, PPM1K, CD180, CAPS2, CLNS1A, GOLGB1,
GNPAT, TPM2, C1D, FSD2, PSMC3IP, CCNH, PSMD12, RBBP5, ADAM10, GGCX, XRCC6, LRRC46, PRUNE1, OXSM, ODAPH, MYL4, SPCS3, ZNF622, KIF15, COPS2, ZKSCAN8, RMND1, DDX23, SH2D7, TSLIG3C,
TBCEL, NCAPG, MAPKBP1, GCSAM, TTBK2, SCFD1, NAA16, SLC35F2, NEK10, ZC3H11D, NCOA7, ASRGL1, CCNJL, SNX11, NIBAN3, VTA1, TMCO6, ZNF79, TRDJ1, IRAK1BP1, RBM43, ZNF136, SLC26A6, MBD4, NIPBL,
YPEL2, PPIB, DMAC2L, RSBN1L, CITED2, STOML2, ADSS2, DHFR2, ATP5F1A, BORCS5, CYTIP, ATXN2L, RPS4X, INTS14, SNW1, DHRS7, ZNF670-ZNF695, IER3IP1, ZNF235, ANKRD13C-DT, PNPLA8, LSR, ZNF562, KRR1, PELO,
GINM1, COX7C, TLNRD1, STAP1, CHD1, RAB43, ATPAF1, PIGL, COA4, CDX2, REEP6, GPNMB, UBXN4, EFNA4, ABHD17C, DSN1, EIF3K, PCDH1, WNT2B, MILR1, GRM4, RAB21, NIT2, FUBP1, NSA2,
CBX3, MED23, NOP58, SKIC3, TMEM43, CDC14A, DESI1, MST1R, DFFA, TRAJ30, IL5, NIPSNAP3B, MS4A6E, STX12, SDC1, MED4, CHMP2B, UPF2, THAP12, CHPF2, PALM2AKAP2, APOC2, VPS37D, MRPL17, WDR31,
CDC42SE1, RBM4B, SNAPC1, BAG1, ZNF184, C14orf119, SRSF1, ISG20, SH2D2A, MOB4, NMT2, ZSCAN16, ZNF416, NIPAL3, TMEM70, GNG8, FOXP1, SFT2D1, SNX14, SLC2A12, C9orf85, SLC16A13, SEPSECS, APBB3, MTHFD1L,
LARP7, ATP10B, DDX18, OSBPL8, SLC35B4, CXCR3, TRAF3IP3, ZC3H15, KIF18A, KRTAP10-12, PLRG1, PLEK, ABHD13, DHDDS, KLC2, NFAT5, HELB, DCLRE1B, R3HDM2, CENATAC, MFAP1, RAPGEF6, MTFR1, FMO4, EMC4,
SIAH2, DRC1, PGBD4, WDR4, CDKN2C, COX16, CHMP4C, PEX3, SECISBP2L, ZNF821, TTI2, RRP8, LMAN2, CNOT6L, UBE2M, ODF4, ZNF33B, TMEM214, RAB5B, H3-3A, UTP6, ARID2, CIP2A, SEC31A, DISC1,
TIMMDC1, STYXL1, CLSTN1, RBM12B, IQCH, PHF21B, PRDM8, AGBL2, RNF168, ELOVL1, SLC35D1, EVI2A, NUP42, NPIPB7, VPS25, ACTR6, BTBD10, ERBB4, ACP6, CCDC150, ZNF84, DHODH, NUDCD2, CHML, SWAP70,
TBC1D10C, RPS10-NUDT3, COX20, DHX36, PRND, BLVRA, TLK2, IFT38, RALGAPB, FAM111A, SLC35E1, LTBP1, THAP1, UROD, LRRC36, ASF1A, SAA2, KAT6B, METTL16, CBFB, DYNC2H1, ARL5B, ZNF670, RPS21, NEDD8,
C11orf98, ZFYVE28, SNRPB, UBA52, CTCF, F3, PCLAF, BBX, AGO2, BMP10, CYP2U1, ZFYVE1, FBXO17, FAM218A, SPPL2B, FPGT, EEF1AKMT2, ELF2, USP49, WASF2, EMC7, TRIM55, NUP133, COG3, MMP23B,
UBE2R2, MICU1, RPL9, USP24, BCKDHA, RGS3, TAF5, ZMPSTE24, EXTL2, PAAT, PARPBP, OTUD6B, ALAD, ZDHHC7, SYK, CALCRL, TSEN2, FYTTD1, MED29, TMEM259, RTN3, TMEM161A, GGT7, HSPE1-MOB4, NDRG2,
HNRNPUL2-BSCL2, CCDC97, MRPS23, MITD1, GPN3, GEMIN2, KRT38, ENDOV, SMC4, RPGRIP1L, KATNBL1, PRPF38A, ZFP90, SERINC3, ATXN7L3B, ZFP36L2, TMEM135, ANKRD13C, TPMT, RO60, MTFP1, CNTROB, HSF2BP, TMEM60, TMF1,
SF3B1, PCM1, C5orf34, ZBTB34, APBB2, VPS33A, HCST, BATF3, MAPK9, SIPA1L3, SLC71A1, TUBE1, TRAJ61, TRIM28, CLYBL, GAPDH, CSF3, TRUB1, TRIP10, ASPH, PRKAG2, MBD2, RAF1, B4GAT1, FAXDC2,
NHP2, CDC50A, GYG1, GIN1, DDX47, VPS13B, NDUFB5, RHEX, POLR3D, PRLR, BBS4, AP3M1, SYTL3, SERBP1, RPS6KB2, HELQ, RSU1, DLEU1, TERF1, H4C1, COL19A1, PSMD5, BCAR3, RPS10, PTCD2,
OTULIN, CHMP7, TRAF5, ZNF823, ANKRD7, LRRC31, AKAP8, TUBD1, TRGV8, TNFRSF13B, EGLN2, RPL38, LITAFD, RAB19, PRMT5, HPS3, PSMB1, RALGAPA1, MTMR14, CLK4, WDR55, FLT3LG, ANAPC5, KIAA1586, IFT172,
RAMAC, ATM, COL5A2, ELMOD2, CD37, SMAP2, OXSR1, NAB1, CCR1, SLAMF6, MED21, NUFIP2, ZNF224, CD3D, PIRT, RGS5, CFAP210, SCAF1, LRCH3, ANGPTL6, ZNF500, STAU2, TMEM62, CLIP1, IL27,
ASIC1, CHURC1, PAFAH2, TCTN2, ODR4, TIGD1, TRAJ11, PCDHGB1, U2AF1L4, BRIP1, ITGB3BP, IRF2BP2, DIMT1, S100B, DDX27, ATG3, MSH6, PLSCR1, EYA3, PPWD1, DCAF6, BRI3, NCOA4, DDIT3, SPOUT1,
ZNF141, TINF2, CLPP, CEP128, API5, PMAIP1, TSG101, MCM6, TIMELESS, STARD7, ENO1, HIGD2B, PDHB, SHOC2, MED17, UQCC6, APPL1, USP4, SPG11, TRAPPC1, GPR141, FBXO38, MARCKSL1, GTF2H5, GNG5,
AKAP13, SOAT2, FBXO34, POP1, BRD8, AFTPH, JADE1, SLC14A2, ROCK1, MTERF1, SYF2, CAGE1, ARHGEF37, UBA5, FCRL6, GMNN, PCDHGA12, LYL1, KANK1, REM1, GADD45A, SDHD, KIN, MTRF1L, PEX10,
CPS1, BRSK1, ZPR1, QTRT2, ZNF747, DAB1, ZNF19, ERG28, ERI2, C15orf40, CRIP3, SUMO1, TMBIM1, LAMTOR5, ANP32B, DNAJB1, ZNF839, CFAP298, FOXN2, XPO5, RD3, SDHAF2, LMO4, FERMT3, ITPRID2,
OR14C36, NDUFV3, RABEPK, FAF1, LAMTOR4, ZBTB1, OMA1, BMP2K, RPL5, DCTD, SAMD9, N4BP2L1, METTL8, TTC5, S100A14, C3orf86P, ABCA2, TNFRSF10A, ALYREF, DNAL1, MAP2K1, ATP5F1D, HEMK2, ULK1, IDE,
CD101, CAPNS1, POLR3GL, DBT, NLRP3, C2CD4A, ZNF593, CORO2A, NOP10, ZNF587B, AFG2A, ASPHD2, SIRT5, CLTB, SLX4IP, PHYH, RREB1, GTPBP8, TLR3, DCAF7, MASTL, SSH2, SLC25A52, SMU1, MTIF2,
SLC30A6, XRRA1, CSTF2, ZNF222, G2E3, CENPM, IFT56, FIG4, SRPK2, FAM187A, CDV3, AACS, NCR2, DCUN1D5, GIPC2, KDM1A, ZFP1, FAM161B, TDP2, PACC1, IRAK4, SUGT1, GAR1, FADS2, PIK3CA,
CEP290, PABPC1L, CTNNBIP1, TBP, CPSF7, ANKRD40, INTS2, CCDC126, CCNI, ALDH1L1, APELA, SLC25A51, MAPDA, GLTP, PRKCI, SYNC, CDIP1, FAM216B, CTRB1, MTF2, UPF3A, YAF2, XRCC2, PTMS, GOLGA1,
RCAN3, EHBP1L1, IL12RB1, WDSUB1, KIAA1143, CBY1, TOMM70, OLA1, RASSF4, NUDT6, UQCR11, WDR20, TDG, TP53BP2, NUDT19, ING4, LYSMD1, SOCS4, NDUFB9, RFFL, HACL1, RILPL2, DCUN1D3, SLTM, MED27,
C2orf42, C12orf60, LIMA1, COPS5, SHISA8, ATP5MG, HMMR, DEDD2, BAALC, LSP1, VPS29, PPM1F, MEF2C, FCHSD2, IGF1, ERP44, GTF2E2, HINT2, NRARP, SLC25A39, RPL8, CTTNBP2NL, ATP5ME, BUB1, DIS3,
SYCP2, SGCE, CKAP2, SELENOV, TMEM184C, AK9, TTF1, SLC11A1, DTD2, TPP2, JPH4, RPS11, ZNF419, AOC3, MPV17L2, CENPF, ZNF211, TTC14, TRIM66, CD3G, CITED4, LY9, MVD, NUTM1, TESPA1,
EID2B, NBPF3, IWS1, IRGQ, RPL23, H2BC4, ILF3, MICOS10, BCLAF1, TSTD1, TRAJ35, GPR137, RPL35A, TRIM4, HSD17B11, COG8, PSMD4, ACBD6, BLM, HOMER2, ZNF644, PFN4, ADPRM, DELE1, VPS11,
RPTOR, NDUFS5, TRMT11, CLEC7A, MRPL3, CPB1, HSPD1, ABI1, PREP, CLASP2, BTF3L4, UBR1, CD300LD, SAA2-SAA4, MCM8, HNRNPUL2, ZSWIM3, HSPB6, IFNAR2, NAT10, VPS33B, KTI12, ERLEC1, SIKE1, PPP2R5B,
CBY2, TMED2, TMEM175, ACAD8, MICOS10-NBL1, ERCC2, FBXO4, VPS53, C1QTNF4, SMIM13, TBL2, SLC35A5, C5orf15, UBQLN4, B3GAT3, PEX6, EDC4, DARS2, RWDD1, MRPS7, RMDN1, PDRG1, KRT6A, C12orf43, UBE2D3,
TARS2, ATP8B2, CELSR3, SPAG5, PRPF18, ZBTB5, INTS5, SGSM1, CREBL2, SNX4, ARIH1, CYB5R1, ZNF576, CHURC1-FNTB, DRAM2, GOSR1, NUDT13, GLB1L, HSP90B1, SRSF3, S100A11, DTYMK, PTCD3, TMEM236, EIF4G3,
RP1, GPR19, ARPC5, MISO1, SMARCAD1, GNL2, DDX28, STUM, SPIN1, DCAF5, CARM1, ABHD18, TM7SF3, ABCA7, ZNF174, TK2, C1orf50, SAMD14, VCAM1, DAO, NKTR, SLC25A16, POP5, ZNF585A, FAM133B,
PKD1L2, SPDL1, GCA, NUDT16, PKN3, ACOT13, ZNF33A, BIVM-ERCC5, BLVRB, BRAP, GATC, MTERF2, CPSF3, SELL, DERL1, TTC27, PPP1R15B, HSPA9, DNAJC25-GNG10, CHMP1B, OPN5, ZNF780B, SETDB2, BTF3, ARV1,
CLIC4, CENPBD1P, ZSCAN23, DCTN5, TOB2, PMM1, RPS19BP1, ZBTB17, MIEF1, WDFY2, PSMB6, ENSA, ZDHHC24, TMTC3, TMEM9B, CHTOP, RCN3, TRIM37, OR51Q1, SECTM1, RPS5, INTS9, HES7, CACUL1, GPALPP1,
HSP90AA1, DMC1, HIVEP1, GLIPR1L1, DIPK1A, KCTD21, ERICH3, KCNE2, AGBL4, SCN2A, DNAJC25, XTBD1, CD79A, CEP350, MRPL55, CSKMT, HYOU1, HDGF, TIMM17B, LONRF1, CLIP4, ATXN1, H2AC6, CD1D, TMEM117,
APLF, SLC35E3, CCDC13, UBL5, RPL34, PPP1R3B, FKTN, ATP5MK, SNTB2, CYB5D1, SNRPG, TDRD3, PROP1, MDN1, MDP1, DNAJC24, MYPOP, PKN1, TASOR2, BCAT1, GSDMB, COQ8B, NCAPH2, SLC25A45, EIF2B5,
ZNF567, FSBP, HSD17B14, LRRC27, ZNF367, LIMD1, H2AC20, TMBIM4, ZNF383, TPH2, GOLGA5, PSMC4, STK40, TRIM21, ESR2, ZNF30, MMS22L, FLAD1, CCR7, ZCCHC4, ABCC11, TMEM267, PSMA5, ZNF514, IFIH1,
NDUFS8, PPP1R35, HACD2, TJP2, PCF11, ZBTB26, ATP6V1F, CCL4, CHRM4, GCLC, TRABD2A, RPS6KB1, ADAT2, LRRC40, FRRS1, SF3B3, SPTBN4, BRMS1L, PRKAR2B, EIF3G, AKR1B15, ACTR1A, STAT2, TLCD1, PKIB,
ARL14EP, SHANK2, CBFA2T3, TOMM40, HAUS1, IMPDH2, ZNF493, ZW10, CLEC12A, ZNF101, KCTD16, HMBOX1, MUC1, RIOK2, ZNF510, WDR89, ZNF302, CASP9, ARHGAP30, HECTD3, PHB2, ZNF484, SERP1, UNC119B, KDELR3,
BAIAP3, REPS1, SYT1, EIF4B, PSME3IP1, CSMD3, FASTKD1, PRR11, PIP4P1, U2AF2, ALOX12, NAPB, SRP54, TBC1D32, PGGT1B, KRI1, PALS1, TNIP1, ZNF740, GSTZ1, ARHGEF18, PI16, ZNF570, MTTP, DIXDC1,
CEP120, CCDC90B, ZNF134, C18orf21, PRXL2A, GTSE1, ZNF780A, NSUN6, PLEC, TANK, ZBTB10, HEATR1, HINT3, CD69, NDUFS7, FAM184A, RPL24, ATP13A4, NIF3L1, ZNF217, PCDH12, SLAIN1, OR51D1, TTC39C, LIN37,
CNIH1, NUBP1, ZSCAN2, PPIP5K2, MS4A14, RAD54B, FBXO48, ARK2N, THAP5, VWA8, RPF2, SPTLC2, GALNT3, P2RY10, TACC1, ATN1, SLC27A4, CCDC127, CENPK, PDCD11, ADH5, GIMAP1-GIMAP5, HEXB, CCDC117, CDKL3,
PPP2CA, RBM15, FSIP1, TTC9, RPS7, LGALS1, PNN, PHF23, UBE2Q2, GALC, ANKRD34A, CDCA8, COX14, MBP, PDGFRB, STPG4, PHACTR4, GOSR2, UBE2T, GMFB, ABHD10, PDCD10, GPBP1, SNRPD2, TMEM269,
IPO11, TRPV2, IL4I1, AGFG2, CFAP70, TLN2, IPO4, NSUN3, MBTPS1, BCL9L, SAXO1, SLC7A11, DNAJC3, TMEM38A, PARP2, C19orf25, AURKAIP1, SHLD3, BMAL2, TSLIG3B, COPS3, TMCC1, TRMT10A, WDR33, NDUFAF3,
TXNDC12, ALG3, TMEM126A, BSG, AGBL5, CCNB1IP1, MUTYH, NBAS, ING5, AARS2, SLC4A1AP, ADAT3, NUP88, GLCCI1, INPP1, DNAJC16, CTH, TMBIM6, ADAM22, TIMM21, ANKRD16, MRPL39, LRRC8D, STARD6, POLA2,
ADAMTS8, CCDC102A, XPO7, SMARCC1, CEP152, RSPH14, WDR25, FCMR, PLXDC1, PREB, CPOX, TBL3, LGSN, SEMA4D, EFCAB14, RNF43, NAA50, SSB, NBEAL1, ABCD2, NCEH1, ZNF581, DMRT2, ZBTB3, SPATA4,
PGLS, CSPP1, PIF1, CFAP43, ATG4C, GRIP2, KCTD20, DEF6, ZNF460, CPAP, YJU2B, TASL, SLIRP-OT1, RAD9A, ERGIC2, LEFTY2, TMPPE, ZNF589, IGLV3-19, OPN3, ZNF625-ZNF20, NDUFA10, INTS6, C12orf42, TNFSF15,
ZC3HC1, PRPF3, UBXN2A, YIPF5, TNRC6B, CGGBP1, SNRNP70, TRIM22, TEPSIN, DCAKD, PECAM1, TMEM208, ZNF526, OR5B2, PEX12, PAIP2B, DDX19A, PNISR, GAB1, NBPF1, ZNF607, C1orf198, ATAD2, ZFYVE19, C17orf113,
CDH24, TST, LAX1, SERAC1, PRPF4, ERLN, GUF1, ZHX2, ETFB, ZSCAN32, YEATS4, E2F5, RBM39, SLC25A46, AMPD2, CAB39L, TPR, FAM174A, BORCS6, SQOR, MNS1, MVB12A, UBXN1, EXT2, ETFA,
BORA, FAM91A1, ZNF566, KMT5C, SPHK2, ICAM3, TMPRSS3, CCL25, ELAPOR1, ST6GALNAC6, ITGB7, AP3B1, ZSCAN21, MYCBP2, DSE, EIF2B1, CRIPT, TIAL1, MGAT5, HROB, TMEM74B, ALKBH1, AKIRIN2, GABARAPL2, RAB27A,
TAF13, SCUBE2, RNF7, CUX1, BNIP2, ZNF774, PWP1, TRAJ34, AUP1, PDZD7, SEC24A, TRIM44, TEX14, ZNRF1, BBIP1, BIVM, FLVCR2, CDCA2, PPME1, POC5, MYG1, DEPDC5, DPYSL5, RINT1, NUP85,
CCDC30, PTBP1, SDHB
